microRNA set: cellular response to prostaglandin D stimulus (GO:0071799)
Species: Homo sapiens
Database: miEAA, GO Annotations indirect mature

microRNAs (5):
hsa-miR-155-5p hsa-miR-193b-3p hsa-miR-21-5p hsa-miR-570-3p hsa-miR-98-5p
